Disease: Familial lichen amyloidosis
Species: Homo sapiens
Database: DisGeNET, all sources
UMLS: C0268398
Class: Disease or Syndrome

Score 0.3 or more (2):
- OSMR (oncostatin M receptor)
- IL31RA (interleukin 31 receptor A)

Score 0.1 to 0.3 (4):
KLK3 ERG FOLH1 TMPRSS2

Score below 0.1, mostly text-mined (224):
PLAG1, PROS1, NPEPPS, PSAT1, PTEN, GSTP1, AR, TP53, EGFR, APOE, CDH1, GRN, PTGS2, FLVCR1, NAT1, PARP1, BCL2, CHGA, CCR6, ERBB2, GSTM1, GSTT1, HMOX1, IL6, IL10,
IL18, NOS3, PRNP, RARRES1, CCL2, CCL20, SPINK1, AURKA, TGFB1, TNF, VEGFA, GPRC5A, DLC1, MED15, MIR21, A2M, SERPINA3, ACP3, AMELX, BIN1, APOA1, FAS, ARG2, ARNT, CCND1,
BCR, BDNF, BRAF, BRCA2, TSPO, CASP3, CD28, CD40, CD63, CD81, CDH3, CDH15, CNR1, COL11A2, COPB1, KLF6, CSF2, CTLA4, CYP1B1, AKR1C2, DNM2, DNMT1, DNMT3B, DPT, EGF,
ENO2, EPHX1, ERCC2, ERN1, ETV1, GABPA, NR6A1, GH1, GHR, GNAS, GSM1, HMGB1, FOXA1, HOXC6, HOXD10, HSD3B1, ICAM1, IL1A, IL1B, IL2, IL7, IL15, IDO1, INPP5D, IRF3,
IRS1, KNG1, LAMC2, SMAD4, MAGEA3, MKI67, MMP9, MTR, MUSK, MYCN, NFE2L2, NFKB1, NOS2, ODC1, PHB1, PIN1, PKM, POU5F1, PRKCQ, MAPK3, MAPK8, PTPN1, RAPSN, RET, RGS16,
RNY4, RNY5, S100A7, SOD2, SOX2, SPP1, SRD5A1, STAT3, CRIPTO, CRIPTO3, TFF1, TGFA, TGM4, TLN1, TLR2, TNFRSF1A, TNFRSF1B, SLC35A2, UGT1A, UGT2B17, KDM6A, VCP, VDR, XPNPEP2, LEPQTL1,
KMT2D, PICALM, SPOP, TNFRSF25, IL18R1, ARHGEF7, ZBED1, CACNA2D2, COPB2, KLF4, PICK1, AKT3, EBI3, CRISP3, TLR6, ABCA7, NDRG1, YAP1, TOMM40, HOXB13, IGF2BP2, PIM2, DICER1, TRAM1, AMACR,
MPC2, STEAP1, SIT1, PDCD4, HPGDS, CD274, UHRF1, CERS2, IL22, PCA3, ASCC1, IRAK4, NME8, ISYNA1, MPC1, TOLLIP, UGT2B28, ZNF654, NDRG2, MIB1, KIAA1549, ANKRD36B, IL21, FLAD1, SHARPIN,
TMEM45B, SLCO6A1, GSTK1, LINC-PINT, MIR107, MIR141, MIR152, MIR182, MIR186, MIR216A, MIR223, MIR26A1, MIR320A, MIR34B, MIR133B, MIR340, POU5F1P3, POU5F1P4, HOTAIR, MIR744, FALEC, PCAT2, LINC02605, H3P40
